Aplastic/hypoplastic lacrimal glands
Homo sapiens, Human Phenotype Ontology gene annotations

Absence or underdevelopment of the lacrimal gland.

Identifier: HP:0008038
Synonyms: Absent/underdeveloped lacrimal glands; Absent/underdeveloped tear glands
Parent terms: is a Abnormal lacrimal gland morphology
Child terms with annotated genes: Lacrimal gland aplasia (4); Lacrimal gland hypoplasia (4)

Genes with this phenotype in their diseases (3):
- GJB2 (gap junction protein beta 2): KID syndrome (ORPHA:477, occasional)
- GJB6 (gap junction protein beta 6): KID syndrome (ORPHA:477, occasional)
- SLC25A24 (solute carrier family 25 member 24): Fontaine progeroid syndrome (OMIM:612289, 5/5)

Further genes annotated to more specific terms (5):
- FGF10 (fibroblast growth factor 10)
- FGFR2 (fibroblast growth factor receptor 2)
- FGFR3 (fibroblast growth factor receptor 3)
- FOXL2 (forkhead box L2)
- SOX10 (SRY-box transcription factor 10)
